Life stage: 175 min post first-cleavage Ce
Species: Caenorhabditis elegans
Database: WormBase development annotations
Description: The time period encompassing the 175th minute post first cleavage at 20 Centigrade with respect to Sulston's lineage tree.
Identifier: WBls:0000286
Parent terms: is a occurrent; is a C. elegans life stage occurring during gastrulation; part of gastrulating embryo Ce

Genes expressed at this stage: WBPaper00040986 (102):
alr-1, aptf-4, attf-2, attf-4, B0310.2, C25D7.10, C50F7.5, cdc-5L, ceh-21, ceh-27, ceh-36, ceh-41, ceh-43, ceh-6, cep-1, cnd-1, cwn-1, dhhc-10, die-1, dpl-1, dpy-31, dsl-1, eef-1A.1, egl-27, egl-5,
elt-2, elt-6, end-1, eor-1, F16B12.6, F21D5.9, fkh-4, gadr-1, glp-1, his-72, hlh-1, hlh-16, hlh-3, hmg-1.2, hmg-11, hnd-1, hsp-3, irx-1, isw-1, lin-1, lin-11, lin-13, lin-26, lin-32, lin-39,
lir-2, lsy-27, mab-5, madf-10, mel-28, mep-1, mir-57, mml-1, moe-3, myrf-2, nfyb-1, nhr-171, nhr-2, nhr-23, nhr-25, nhr-49, nhr-57, nhr-68, nhr-69, nhr-79, nob-1, pal-1, pax-3, pbrm-1, pes-1,
pgp-2, pgp-3, pha-4, pros-1, R144.3, rbm-26, ref-1, ref-2, saeg-2, sdc-2, sdz-28, sdz-38, sea-1, skr-8, sma-9, sup-37, swsn-7, T22C8.3, tbx-11, tbx-38, tbx-8, tlp-1, tps-2, unc-130, vab-7,
zip-9, ZK185.1
